Phenotype: pituitary intermediate lobe hyperplasia
Species: Mus musculus
Database: Mouse Genome Informatics, Mammalian Phenotype annotations of single-gene genotypes
Description: increase in the number of normal cells in normal arrangement in the pituitary intermediate lobe, typically resulting in increased size
Identifier: MP:0008371
Synonyms: hyperplastic pituitary intermediate lobe
Parent terms: is a enlarged pituitary intermediate lobe

Genes whose perturbation gives this phenotype (3):
- Cdkn1b (cyclin dependent kinase inhibitor 1B): Cdkn1b<tm1Ako>/Cdkn1b<tm1Ako> PMID:8646780; Cdkn1b<tm1Kin>/Cdkn1b<tm1Kin> PMID:8646779
- Drd2 (dopamine receptor D2): Drd2<tm1Ebo>/Drd2<tm1Ebo> PMID:9247268
- Tpx2 (TPX2, microtubule-associated): Tpx2<Gt(D028B03)Wrst>/Tpx2<+> PMID:22266221
